nucleoside transmembrane transport
Sus scrofa, Gene Ontology annotations

The directed movement of nucleoside across a membrane.

Identifier: GO:1901642
Synonyms: nucleoside membrane transport
Parent terms: is a nucleoside transport; is a transmembrane transport
Child terms with annotated genes: purine nucleoside transmembrane transport (4); uridine transmembrane transport (5); nucleoside import across plasma membrane (1)
Aspect: biological process
Evidence codes: IBA biological aspect of ancestor; IEA electronic annotation

Genes annotated directly (1):
- SLC28A2 (solute carrier family 28 member 2): involved in, IEA; IBA

Genes annotated directly: involved in, IEA (6):
- SLC28A1 (solute carrier family 28 member 1)
- SLC28A3 (solute carrier family 28 member 3)
- SLC29A1 (solute carrier family 29 member 1)
- SLC29A2 (solute carrier family 29 member 2)
- SLC29A3 (solute carrier family 29 member 3)
- SLC29A4 (solute carrier family 29 member 4)

Further genes annotated to more specific terms (1):
- SLC25A26 (solute carrier family 25 member 26)
